Organism: Homo sapiens
Source: Harmonizome dataset CTD Gene-Chemical Interactions
Set type: chemical
Association: gene-chemical associations by manual literature curation
Measurement: association by literature curation

Genes (7):
- BAD (BCL2 associated agonist of cell death)
- BAX (BCL2 associated X, apoptosis regulator)
- BCL2 (BCL2 apoptosis regulator)
- CASP3 (caspase 3)
- CASP9 (caspase 9)
- GSK3B (glycogen synthase kinase 3 beta)
- SLC6A3 (solute carrier family 6 member 3)

Gene set: 2,3,5,4'-tetrahydroxystilbene-2-O-glucoside
Link: http://ctdbase.org/detail.go?type=chem&acc=C421365
